# cytoplasmic vesicle

Organism: Caenorhabditis elegans
Source: Gene Ontology annotations
Aspect: cellular component
Further genes annotated only to more specific terms: 369
Evidence codes: EXP inferred from experiment; IBA biological aspect of ancestor; IDA direct assay; IEA electronic annotation

A vesicle found in the cytoplasm of a cell.

Genes annotated directly (38):
- shn-1 (Protein shank): located in, EXP PMID:15013747; IEA
- suro-1 (Putative carboxypeptidase suro-1): located in, EXP PMID:21094156; IEA
- mgrn-1 (RING-type E3 ubiquitin transferase): is active in, IBA | located in, IDA PMID:24785082
- alx-1 (Apoptosis-linked gene 2-interacting protein X 1): located in, IDA PMID:16236769
- nlp-40 (Peptide P4): located in, EXP PMID:23583549; IEA
- dyn-1 (Dynamin): located in, IDA PMID:12498685
- toca-1 (Transducer of Cdc42-dependent actin assembly protein 1 homolog): located in, EXP PMID:19798448; IEA
- sph-1 (MARVEL domain-containing protein): located in, IDA PMID:16698939
- lys-1 (Lysozyme-like protein 1): located in, IDA PMID:12176330
- toca-2 (Transducer of Cdc42-dependent actin assembly protein 2 homolog): located in, EXP PMID:19798448; IEA
- catp-6 (Cation-transporting ATPase 13A3;Cation-transporting P-type ATPase N-terminal domain-containing protein;putative cation-transporting ATPase catp-6): located in, IDA PMID:24130856
- egl-21 (Carboxypeptidase E): located in, IDA PMID:12657671; IEA
- sng-1 (Synaptogyrin homolog 1): located in, IDA PMID:16698939
- snt-2 (Synaptotagmin 2): located in, EXP PMID:23583549; IEA
- rme-2 (EGF-like domain-containing protein): located in, IDA PMID:10588660; IDA PMID:15456850
- qua-1 (Protein qua-1): located in, EXP PMID:16502424; IEA
- apl-1 (Amyloid-beta-like protein): located in, IDA PMID:17267616
- daf-6 (SSD domain-containing protein): located in, IDA PMID:15935778
- unc-46 (Lysosome-associated membrane glycoprotein 5): located in, IDA PMID:17558401
- ced-10 (Ras-related protein ced-10): is active in, IBA | located in, IDA PMID:17227344
- bec-1 (Beclin homolog): located in, IDA PMID:16111945
- cup-4 (Acetylcholine receptor-like protein cup-4): located in, IDA PMID:15936276
- tat-5 (Phospholipid-transporting ATPase;putative phospholipid-transporting ATPase tat-5): located in, IDA PMID:22100064
- vha-5 (V-type proton ATPase 116 kDa subunit a 2): located in, IDA (part of excretory cell) PMID:23334499
- rab-6.2 (Ras-related protein rab-6.2): located in, EXP PMID:22992455; IEA
- aho-3 (Alpha/beta hydrolase domain-containing protein aho-3): located in, IDA PMID:22512337
- ptp-2 (Tyrosine-protein phosphatase non-receptor type ptp-2): located in, IDA PMID:20380830
- chup-1 (Cholesterol uptake protein 1): located in, IDA PMID:22479487
- ptc-3 (Protein patched homolog 3): located in, IDA PMID:21215260
- daf-2 (Insulin-like receptor subunit beta;Protein kinase domain-containing protein;receptor protein-tyrosine kinase): located in, IDA (part of germ line) PMID:24120884
- sca-1 (Calcium-transporting ATPase): located in, IDA (part of body wall muscle cell) PMID:11559701
- spe-41 (Transient receptor ion channel domain-containing protein): located in, IDA PMID:12914694
- lec-8 (putative galaptin lec-8): located in, IDA PMID:19635802
- mig-14 (Protein wntless homolog): located in, IDA PMID:18160346
- epn-1 (ENTH domain-containing protein): located in, IDA PMID:23861060
- vit-2 (Vitellogenin-2): located in, IDA PMID:10588660
- scm-1 (Secretory carrier-associated membrane protein): located in, IDA PMID:16698939
- chc-1 (putative clathrin heavy chain 1): located in, IDA PMID:19151157

Genes annotated directly: located in, IEA (12):
cnx-1, vps-29, ppk-3, kqt-3, spe-39, rab-5, Y110A7A.9, egl-3, try-5, tbc-8, rab-14, swm-1

Genes annotated directly: is active in, IBA (8):
pld-1, F59C12.3, slc-30A5, denn-4, lst-4, rac-2, trak-1, Y71H2AM.12

Identifier: GO:0031410
Parent terms: is a intracellular vesicle; part of cytoplasm
Child terms with annotated genes: GARP complex (4); endosome (207); Golgi-associated vesicle (24); transport vesicle (84); coated vesicle (72); endocytic vesicle (44); cytoplasmic vesicle membrane (240); gut granule (5); cytoplasmic vesicle lumen (1); secretory vesicle (69)
